narcolepsy
Saccharomyces cerevisiae S288C, Alliance of Genome Resources disease annotations

A sleep disorder that involves an excessive urge to sleep at inappropriate times, such as while at work.

Identifier: DOID:8986
Synonyms: Gelineau's Syndrome; Gelineau's syndromes; Gelineau Syndrome; Narcoleptic Syndrome; Narcoleptic Syndromes; paroxysmal sleep
Parent terms: is a recurrent hypersomnia
Evidence codes: IEA electronic annotation

Associated genes (2):
- CKI1 (bifunctional choline kinase/ethanolamine kinase CKI1): implicated via orthology, IEA based on CHKB (Hsa)
- EKI1 (bifunctional choline kinase/ethanolamine kinase EKI1): implicated via orthology, IEA based on CHKB (Hsa)
